Relations of Homo sapiens MTMR11 in curated interaction databases, through Pathway Commons

MTMR11 interacts with AIFM1 (IntAct/BioGRID) [PMID 27880917]; ANKRD40 (BioGRID) [PMID 33961781]; CAD (IntAct/BioGRID) [PMID 27880917]; CCAR2 (IntAct/BioGRID) [PMID 27880917]; CMA1 (BioGRID) [PMID 33961781]; COX4I1 (IntAct/BioGRID) [PMID 27880917]; DNAJA1 (IntAct/BioGRID) [PMID 27880917]; DNAJA2 (IntAct/BioGRID) [PMID 27880917]; DNAJA3 (IntAct/BioGRID) [PMID 27880917]; EPHA3 (IntAct/BioGRID) [PMID 28065597]; FKBP8 (IntAct/BioGRID) [PMID 27880917]; HSPA8 (BioGRID) [PMID 33961781]; IRS4 (IntAct/BioGRID) [PMID 27880917]; LONP1 (IntAct/BioGRID) [PMID 27880917]; MTM1 (IntAct/BioGRID) [PMID 25659891, 27880917]; MTMR2 (IntAct/BioGRID) [PMID 25659891, 27880917]; SMAD9 (BIND/IntAct/BioGRID/HPRD) [PMID 15231748]; TIMM50 (IntAct/BioGRID) [PMID 25659891, 27880917]; TUBB6 (IntAct/BioGRID) [PMID 27880917].